Organism: Homo sapiens
Source: ChEA3 tissue library, muscle
Content: genes co-expressed with the factor in samples of this tissue

Co-expressed genes (299):
CSRNP3, RUNX1T1, TCF12, CTTNBP2, TANC2, EPB41L3, PTPRD, MATN2, CBX5, TTC28, ASXL3, NHSL1, IL17RD, GLI3, NDN, NAV2, KCTD12, N4BP2, RBFOX2, USP51, PHF21A, SENP1, SETD5, ZNF608, TBC1D5,
DIP2B, PALM2AKAP2, ZNF334, ARHGAP42, VWA5A, PUM2, PRICKLE1, REST, TRERF1, TJP1, TIA1, ZNF436, KCNH7, NSD3, CBL, TSPAN11, ZNF711, ZBTB34, SEMA6D, LRIG3, ZKSCAN8, MAGEL2, CELF2, PURG, NIPBL,
RSF1, EFS, MEX3A, GPR37, CDC14B, PROM1, FIGN, CTNND1, LIX1, TBX5, ATXN7L3B, OGN, ARID2, TCF7L2, SALL2, TRIM2, MAP3K1, PBX3, MLLT10, TNFRSF19, TSHZ2, SDK2, COLEC12, DCAKD, WNK3,
ADGRL3, NYNRIN, LIN7A, RIMKLB, LRCH1, TP53BP1, SRGAP2, SPIN1, NETO1, CAND1, PRDM11, ANKRD50, MID1, PDS5B, TDRP, PHC1, FAM171A2, PEG10, ROR2, TET1, ABI2, SIN3A, ADNP, NLGN3, TCAF1,
ZNF618, GDF11, NOL4L, TMTC2, GNAS, COL6A6, DOK6, MAML3, KDM5B, ZNRF3, IGSF1, CAPRIN1, SOSTDC1, AFF2, FGD1, MARK1, CCDC8, DAB1, ZNF516, ETV1, SEMA6A, CXXC4, MBTD1, SP3, SP1,
ZNF12, SPPL3, NSUN7, HIP1, VWDE, ZNF704, TSPAN12, CHODL, ZMYM2, QPRT, MSL1, RHOBTB3, DCAF12L2, CPSF6, CLCN5, ZNF292, KLHL13, GPR161, MED12L, RALGPS2, GAS7, KIDINS220, NRK, BOC, SOX5,
BMP2K, TOX, DENND2A, TGIF2, SF3B1, CHD4, ERBB4, CCDC141, RGL1, ADGRL1, NUDT4, PJA1, MSX2, ZNF827, DNM1, NID2, PTPN13, PCDH7, APPBP2, PRRC2C, FRMD4B, TOP2B, SMO, LSAMP, SMARCC1,
CSNK2A2, TRIM33, MAGED2, NLGN4X, CACNB2, KIF2A, ADAMTS19, SMARCE1, MTCL2, ZMYM3, PLEKHA8, PLAG1, PNMA8A, PIAS1, QSER1, STAC, PANK3, PCDHA3, NAB1, HIF3A, WAC, AP3M1, THSD7A, WEE1, PLEKHA5,
NRXN1, PLAGL1, PLD1, TSPYL3, FGD6, SEMA3A, EPHB2, TMEM51, TCF3, BPTF, PBRM1, SLC39A10, PKP2, FBN2, CNTNAP4, ADGRL2, ZFYVE16, DPP3P2, CDK19, WSCD2, MAPK1, ARL5B, TCEAL7, DENND5B, SGPL1,
RBMS1, IGF2BP3, DCHS1, FAM184A, CHD7, RNF38, PRND, SDK1, CCDC88A, COX6CP13, FGF9, ZKSCAN1, GRIP1, KAZN, ZNF254, HIGD1AP6, UBXN7, CTPS2, MIB1, TRIM24, DSP, RP11-549A6.1, CILK1, TMEM26, DCAF12L1,
BCL9, AC240274.1, EIF3E, CERS6, ZNF135, CCNT2, ERC1, ZC4H2, ZFP36L1, IGSF3, CAPN6, DCAF7, CEP57, ARL15, PTPRA, PPFIA2, CARMIL1, RYR2, KDM6A, OR13K1P, SERINC5, NID1, DAAM1, OLFML1, CDK6,
SOX12, PABPC4L, MCC, GUCY1B1, YLPM1, DMTF1, PJA2, BTBD3, FGFR1, RAB3IP, ERC2, GLCCI1, UBTD2, NINL, MARCKS, ZC2HC1A, HDAC1P2, SMARCA5, PHF14, MTND2P23, SPSB4, ELAPOR2, NBPF1, POLI

Transcription factor: ZNF521 (zinc finger protein 521)
